Gene list: dash complex
Species: Homo sapiens
Database: Harmonizome dataset COMPARTMENTS Text-mining Protein Localization Evidence Scores
Description: A large protein complex, containing around 8-10 subunits in yeast, including Duo1p, Dam1p, Dad1p and Ask1p. The complex forms part of the kinetochore, associates with microtubules when the kinetochore attaches to the spindle, and plays a role in spindle attachment, chromosome segregation and spindle stability. (Gene Ontology, GO_0042729)
Set type: cellular component
Association: protein-cellular component associations from automated text-mining of biomedical literature
Measurement: association by text-mining

Genes (12):
BCAS2 SKA3 SKA1 NUFIP1 SKA2 AURKB KNL1 CKAP5 APTX PPP1R7 NDC80 BUB1B
